GO term: mitochondrial proton-transporting ATP synthase complex assembly
Species: Xenopus tropicalis
Database: Gene Ontology annotations
Description: The aggregation, arrangement and bonding together of a proton-transporting ATP synthase in the mitochondrial inner membrane.
Identifier: GO:0033615
Parent terms: is a mitochondrial respiratory chain complex assembly; is a proton-transporting ATP synthase complex assembly
Aspect: biological process
Evidence codes: IBA biological aspect of ancestor; ISS sequence or structural similarity

Genes annotated directly (2):
- atpaf2 (ATP synthase mitochondrial F1 complex assembly factor 2): involved in, IBA
- atpaf1 (ATP synthase mitochondrial F1 complex assembly factor 1): acts upstream of or within, ISS
